Disease: Acute Confusional Migraine
Species: Homo sapiens
Database: DisGeNET, all sources
UMLS: C0521664
Class: Disease or Syndrome

Score 0.3 or more (9):
CALCA, ESR1, HTR2A, LRP1, TGFBR2, FHL5, PRDM16, TRPM8, SUGCT
